Organism: Homo sapiens
Source: Enrichr library Jensen TISSUES
Set type: genes or proteins expressed in a tissue or cell type
Resource: http://tissues.jensenlab.org/

Genes (17):
- MTOR (mechanistic target of rapamycin kinase)
- PDZD4 (PDZ domain containing 4)
- TAS2R31 (taste 2 receptor member 31)
- RRP1 (ribosomal RNA processing 1)
- ECHDC1 (ethylmalonyl-CoA decarboxylase 1)
- HBM (hemoglobin subunit mu)
- SPICE1 (spindle and centriole associated protein 1)
- PPAN (peter pan homolog)
- BCHE (butyrylcholinesterase)
- CHRM2 (cholinergic receptor muscarinic 2)
- MGAM (maltase-glucoamylase)
- TNF (tumor necrosis factor)
- RNASE3 (ribonuclease A family member 3)
- PTPN1 (protein tyrosine phosphatase non-receptor type 1)
- NOS2 (nitric oxide synthase 2)
- ACHE (acetylcholinesterase (Yt blood group))
- PRPF3 (pre-mRNA processing factor 3)

Gene set: Aerial_part
